Compound: (R)-PFI-2
Species: Homo sapiens
Database: Probes & Drugs

Targets (7):
- ADORA2B (adenosine A2b receptor): biochemical pActivity 5.89
- ADRA2B (adrenoceptor alpha 2B): biochemical pActivity 5.89
- BRS3 (bombesin receptor subtype 3): biochemical pActivity 5.09
- MLN (motilin): biochemical pActivity 5.14
- MLNR (motilin receptor): biochemical pActivity 5.14
- OPRK1 (opioid receptor kappa 1): biochemical pActivity 5.42
- SETD7 (SET domain containing 7, histone lysine methyltransferase): inhibitor; biochemical pActivity 9.48
